# positive regulation of immune response to tumor cell

Organism: Sus scrofa
Source: Gene Ontology annotations
Aspect: biological process
Evidence codes: IBA biological aspect of ancestor; IEA electronic annotation

Any process that activates or increases the frequency, rate, or extent of an immune response to tumor cell.

Genes annotated directly (1):
- HRG (histidine rich glycoprotein): involved in, IBA; IEA

Further genes annotated to more specific terms (8):
- FBXO38 (F-box protein 38)
- KLHL22 (kelch like family member 22)
- PRKAA1 (protein kinase AMP-activated catalytic subunit alpha 1)
- HSPD1 (heat shock protein family D (Hsp60) member 1)
- CD226 (CD226 molecule)
- IL12B (interleukin 12B)
- SLC22A13 (solute carrier family 22 member 13)
- IL12A (interleukin 12A)

Identifier: GO:0002839
Synonyms: positive regulation of immune response to tumour cell; up regulation of immune response to tumor cell; up-regulation of immune response to tumor cell; upregulation of immune response to tumor cell
Parent terms: is a positive regulation of response to tumor cell; is a regulation of immune response to tumor cell; is a positive regulation of immune response
Regulates: positively regulates immune response to tumor cell
Child terms with annotated genes: positive regulation of T cell mediated immune response to tumor cell (5); positive regulation of natural killer cell mediated immune response to tumor cell (3)
